Transcription factor: ZBTB10 (zinc finger and BTB domain containing 10)
Species: Homo sapiens
Database: ChEA3 tissue library, cervix
Content: genes co-expressed with the factor in samples of this tissue

Co-expressed genes (300):
TBC1D12, WASHC4, RO60, FNIP1, TM2D1, ERBIN, DENND1B, ARID4B, ZNF644, PIK3C3, MIER1, ATP6V1C1, DNAJB4, USP33, CREBRF, TLK2, CENPC, SYDE2, NMNAT1P5, RPL22L1, GPBP1, RP13-492C18.2, XRN1, ATF2, ZNF680,
LTN1, MALT1, TAS2R64P, GAGE2A, RABGAP1L, RP11-416A17.1, RP11-116O11.2, CNOT2, POLK, RPS29P22, CLK1, RP11-673D15.8, IFT25, RP11-160A9.3, TVP23B, ABCA5, RPGRIP1L, DCP2, RSBN1L, RP11-182I10.2, ZC3HAV1, FSD1L, MTF2, FGFR1OP2, ZFX,
ZNF277, IGHVII-43-1D, PIBF1, CYLD, TBK1, CPNE8, CEPT1, HACE1, ST8SIA1, AC074290.1, FANCL, PTBP2, AC091492.2, CNOT4, SDE2, PLAC8, RP1-134O19.3, MRPL42, RP11-471M2.4, TLE4, ARL5B, CCDC18, ETNK1, RP11-451O13.1, BACH1,
IER5, PHIP, CMB9-22P13.1, PIGF, CIAO3, AL928654.7, TAS2R43, RP11-530N7.2, PYROXD1, HSBP1P1, USP15, FOXN2, CLK4, RP11-477E3.2, ITGB3BP, SPAG9, RPS20P15, SLC35F5, CEP83, RP11-384B12.3, TRIM13, GPCPD1, CBX6, AHI1, SAMD8,
VPS50, CRYZL1, ARHGAP12, RABGGTB, HDIP1, ZNG1B, SENP7, IMMP1LP3, RP11-678B3.1, PDE4B, FAM133B, ZNF326, RP11-288C17.3, ATP5PD, UTP6, ZUP1, ATF7IP2, MOSPD2, KLHL15, ANKRD26, RSRP1, ZFYVE16, OOSP1P1, CHD1, SNRPGP18,
MAP1LC3P, CCNJP2, AP1AR, PLEKHA3, RP4-714D9.4, NEMF, GJA6P, RP11-1029M24.4, TENT2, RAD51AP1P1, BRWD1, MPP7, COX6C, MYO9A, GTF2H2, CCDC82, USP16, PPWD1, ZBTB43, RC3H1, LIN54, C19orf67, NVL, RAPGEF6, UBE2W,
PIGP, LINS1, JTBP1, CCDC34P1, RP11-767L7.2, ZNF280C, OR2D2, IFRD1, STXBP3, MAP3K2, CTA-298G8.2, HIGD1AP6, RP4-635A23.3, MIER3, HIVEP1, RPGR, ZZZ3, LCN15, GTF2B, LIFR, PIAS1, CDKAL1, RP3-405J10.5, RPL7P49, RSRC2,
FGD4, CPEB4, ODR4, PPM1K, TRBV14, FBXW7, ZMYM5, RIMBP3, SNRPEP8, N4BP2L2, RLF, IPMK, PTGR2, ANKRD28, MGAT4A, ZNF33A, HAGH, RPL7P50, RP11-108M11.3, RPL7AP23, RP11-488L18.4, C8orf44, HERC4, EML4, SLC4A7,
CD80, GYG1P2, OTUD1, FER, CSPP1, CCR7, ERGIC2, AC079807.3, KLHL28, ZNG1E, FAM217A, DENND4A, CCNH, CASP16P, MITD1, SNRPGP4, KDM7A, RP5-1173P7.1, TOR1AIP2, RP13-492C18.1, CLHC1, TMEM170A, ANKRD13C, PIAS2, CREBL2,
ARFGAP3, ZFAND1, B3GALT2, VPS36, TEDC1, RNF19A, AFTPH, ZNF292, ZNF24, RSF1, ATP2B1, SPDYA, RP11-19N8.6, SUMO2P14, VPS8, GK5, UAP1L1, TTC33, DNAJB9, IGHVIII-47-1, PCMTD1, CCSAP, ZNF675, RP11-477G18.1, SLC60A2,
SCAPER, CCL5, AC083875.2, LIN7C, UBN2, ZCCHC7, ISG20, EVI5, SLC37A3, OMA1, RP11-216M21.1, TRMT11, SH2D6, UQCRB, ACOX1, CRBN, RP11-182I10.1, TMEM170B, CCDC90B, RP11-18B3.2, BDP1, METTL21AP1, HSPE1P13, ZNRF2, RPS23P7,
TNFAIP8, OFD1, HELZ, SLC30A7, ZNF766, FSBP, ATG12, SPAST, SCYL3, RP11-123C21.1, CASP5, ATAD2B, ATP6V1G1P6, SLAMF1, RP11-477L16.2, TRIM33, RP11-437B10.1, AC138517.5, RP11-73E6.2, CIMAP1B, KMO, PISD, RBM34, RP13-1056D16.2, ESCO1
